# Single cell expression cluster 37: Neutrophil progenitors - Granulopoiesis

Organism: Homo sapiens
Source: Human Protein Atlas

Genes (242):
ABCA13, ABHD5, AC009403.2, ADSS2, AFF2, AGPS, AIG1, ALDH3B1, AMPD3, ANKRD18A, ANO10, ANTXR2, ANXA3, AP3S1, APAF1, ARFGEF1, ARID2, ARMC8, ATP8B4, AZU1, B4GALT5, BAG4, BAZ2B, BLTP1, BPI,
BRI3BP, C3orf38, CAMKMT, CASP10, CAT, CATSPERE, CC2D2B, CCDC22, CD101, CDCA7L, CDK6, CEACAM8, CEBPE, CEP44, CERT1, CHD7, CLC, CLEC11A, CLEC16A, CLINT1, CLTCL1, CNOT6, CNTRL, COL23A1, CORO2A,
CPNE1, CPNE2, CPNE3, CSGALNACT1, CTSG, CYBB, DCAF10, DEFA1, DEFA3, DEFA4, DIAPH2, DIS3L, DNAJB14, DNAJC13, DOP1B, DPPA4, EDEM3, EIF4G3, ELANE, ELOVL3, EMB, ENPP4, ENSG00000256646, ENSG00000266953, ENSG00000267618,
EP400, ERLIN1, FAM151B, FAM168A, FAR2, FBXO9, FIG4, FLVCR1, FUBP1, GDAP2, GFI1, GPBP1L1, GPD2, GRK2, GYS1, HNRNPLL, HTR1F, ICA1, IKZF1, INTS7, IRF2BP2, KCNE5, KDM1B, KDM5A, KRT38,
LARP4B, LCE5A, LEMD3, LMBR1, LNPEP, LNPK, LTA4H, LTF, LYST, MBOAT2, MCM6, MCU, MIER1, MIS18BP1, MLNR, MMP8, MMS22L, MPO, MS4A3, MTRF1, MYB, NADSYN1, NAV3, NCBP3, NEDD1,
NLRC4, NRF1, NSMCE2, NSUN5, NUP205, OLFM4, OR52N2, OR6K3, OR6N1, OR6N2, OTULINL, PAXBP1, PDIK1L, PDZD8, PGLYRP1, PHC3, PI4K2B, PIAS1, PIP4P2, PIWIL4, PLD1, PLSCR1, POGK, POLE, PPEF1,
PPIP5K2, PPP2R2A, PRAM1, PRKAA1, PRPF38A, PRRT4, PRSS57, PRTN3, PTDSS1, PTX3, PTX4, RAB11FIP2, RAB27A, RAB31, RAB44, RAB5B, RCHY1, RCOR1, RETN, RFX8, RHOT1, RNASE2, RNASE3, RNASEH2B, RPE,
RSRC1, RUNX1, SAXO6, SCFD1, SCML2, SEC63, SERPINB10, SETD3, SHLD1, SHQ1, SLC30A6, SLC35H1, SLC38A10, SLC39A11, SLTM, SMG6, SMIM8, SORT1, SPN, SPNS3, STAG2, STOM, STT3B, SUCNR1, SUCO,
SUSD3, SVIP, SYK, SYNJ1, TAPT1, TARM1, TASL, TBC1D22B, TDP1, TENT5A, TEX2, TGFBRAP1, TM7SF3, TMEM63A, TNFAIP8, TOP2B, TOPBP1, TOR1AIP1, TRA2B, TRIM41, TUBGCP3, UBE3C, UGCG, UHMK1, UHRF2,
VEPH1, VPS26B, VPS39, VPS54, VRK1, VSTM1, XKR5, XPOT, XRN1, ZCCHC8, ZDHHC13, ZNF207, ZNF384, ZNF398, ZNF70, ZNF800, ZUP1
